# organic substance transport (GO:0071702)

Organism: Drosophila melanogaster
Source: FlyEnrichr library GO Biological Process 2018
Set type: genes annotated to a Gene Ontology biological process

Genes (30):
ABCB7, apolpp, CG1494, CG1801, CG31213, CG42816, CG43672, CG4743, CG6052, CG7272, CG8908, halo, Hmt-1, klar, l(2)03659, ldd, Lsd-1, Lsd-2, Oatp26F, Oatp30B, Oatp33Ea, Oatp33Eb, Oatp58Da, Oatp58Db, Oatp58Dc,
Oatp74D, Orct2, SerT, slv, Vmat
